Subcortical cerebral atrophy
Homo sapiens, DisGeNET, all sources

UMLS: C4023018
Class: Disease or Syndrome

Score 0.1 to 0.3 (22):
ACTB ACTG1 FGFR1 KRAS LHX1 MYO5A MYO7A HNF1B USH2A USH1C CIB2 POGZ SHPK WHRN TCTN3 MBTPS2 CDH23 PCDH15 EHMT1 PDZD7 ADGRV1 USH1G
